Organism: Rattus norvegicus
Source: Gene Ontology annotations
Aspect: biological process
Evidence codes: IEA electronic annotation; ISO sequence orthology

Genes annotated directly (1):
- Vangl2 (VANGL planar cell polarity protein 2): involved in, IEA; ISO

Further genes annotated to more specific terms (1):
- Pdgfrb (platelet derived growth factor receptor beta)

GO term: cell migration involved in kidney development
The orderly movement of a cell from one site to another that will contribute to the progression of the kidney over time, from its formation to the mature organ.
Identifier: GO:0035787
Parent terms: is a cell migration; part of kidney development
Child terms with annotated genes: cell migration involved in metanephros development (1)
